# autosomal recessive limb-girdle muscular dystrophy type 2C

Organism: Homo sapiens
Source: Rat Genome Database disease ontology annotations
Evidence codes: EXP inferred from experiment; IAGP association of genotype and phenotype; ISS sequence or structural similarity

An autosomal recessive limb-girdle muscular dystrophy that has material basis in homozygous mutation in the gamma-sarcoglycan gene (SGCG) on chromosome 13q12.

Genes annotated directly (1):
- SGCG (sarcoglycan gamma): EXP from CTD; IAGP from ClinVar; IAGP from OMIM; 19 more

Identifier: DOID:0110277
Synonyms: autosomal recessive limb-girdle muscular dystrophy 5; DMDA; DMDA1; Duchenne-like muscular dystrophy, autosomal recessive, type 1; gamma-sarcoglycanopathy; LGMD2C
Parent terms: is a autosomal recessive limb-girdle muscular dystrophy
